Gene set: PMC7718249-41598 2020 78339 MOESM3 ESM.xlsx-data SCC Normal down-Symbol
Species: Homo sapiens
Database: Enrichr library Rummagene signatures
Study: PMC7718249
Set type: gene sets mined from supplementary tables of open-access papers
Resource: https://rummagene.com/

Labelled down (285):
ABCA8 ABCC4 ABHD11 ABO ADAMTSL1 ADCY2 ADGRE2 ADGRE5 ADH1A ADH1B ADH1C ALDH1A1 ALDH3A1 ANAPC2 ANGPTL7 ANKMY2 ANKS1B AOX1 AQP5 ARB2A ARHGAP5 ARL5B ARMCX5-GPRASP2 ASIC3 ATF3
ATG4D B3GALT5 B3GNT7 BAG1 BARX2 BCAN BHLHE41 BMP3 BST1 BTG2 C1GALT1 C2CD4B C7 CA13 CA8 CACNA2D2 CADM3 CALCRL CAMTA2 CAVIN2 CCDC60 CCL21 CCNL1 CCPG1 CDC37L1
CDKN2AIP CEL CEPT1 CFD CHCHD10 CHRDL1 CILK1 CLCF1 CLDN11 CLDN3 CLDN4 CLIC6 CLU CNTFR CNTNAP3 CNTNAP3B CNTNAP3C CP CRACR2B CSRNP1 CSRP2 CXCL1 CXCL17 CXCL2 CXCL3
CXCR1 CYP2W1 DAPK1 DCST2 DCT DIPK1B DIPK2A DKK2 DMRTA2 DOK7 DOP1A DPT DUSP1 DUSP10 DUSP5 EFHD1 EGF EGR1 EGR2 ENPP1 EPB41L4A EPHX1 ERICH5 ERN2 ESCO1
ESPN ETFBKMT EXOC6 FAIM2 FAM107A FAM3B FILIP1 FKBP8 FOS FOSB FOXP4 GALNT12 GALNT5 GDPD1 GEM GJC2 GNG11 GPHN GPRASP2 GREM2 GSTM1 GSTM5 HID1 HIF3A HSD17B8
IDUA IER2 IFT140 IRX5 ISYNA1 JUNB KIT KLF15 KLF16 KLF2 KLHL13 KRT15 KRT4 LCN2 LEPR LGI3 LRRK2 LRRN3 LSP1 LYPD2 LYVE1 MAMDC2 MAML2 MAN2C1 MAP1S
MEIS1 MGARP MGAT3 MITF MLXIPL MME MMRN1 MNDA MPPED1 MPPED2 MSLN MT-ATP8 MT1X MT2A MUC15 MYRF NEK8 NFATC1 NOVA2 NOXA1 NR2F1 NR4A1 NR4A2 NR4A3 NRG2
NTN5 NTNG1 NWD1 OSR2 OTULINL P4HTM PALM PAQR8 PAX6 PCLO PCSK2 PDE4D PDGFD PHYHIP PLAC9 PLEKHA5 PLSCR4 PNPLA2 PNPLA7 PPM1H PPP1R15A PPP1R1B PPP1R27 PPP5C PRR36
PSCA PTGDS PYHIN1 RAB11FIP1 RAB3A RAPGEFL1 RARRES1 RASGRP4 RASSF6 RBFOX2 RBM20 RDH5 REM2 REN RERG RETREG1 RHOBTB3 RPAIN RPL18A RPL21 RPL23A RPL3 RPL6 RPL7 RPL7A
RPS18 RPS26 RPS26P11 RPS27 RPS3A RPSA RPSA2 SACK1E SALL4 SCARA3 SCARA5 SCGB2A1 SCGB2A2 SCGB3A1 SCIN SELENBP1 SEMA3A SEMA3B SEMA3E SEPTIN1 SH3GLB2 SLC16A11 SLC34A2 SLC38A4 SLC4A1
SLC60A1 SLC6A20 SLITRK2 SLITRK5 SNCG SORBS1 SORBS2 SPARCL1 SPATA13 ST6GALNAC1 SYNPO2 SYT8 SYTL2 SYTL4 TFAP2B TFPI2 TIPARP TJP3 TLE2 TLE5 TMEM100 TMEM74B TNFSF15 TNNI2 TNS2
TPPP TRIP10 TRPM3 UBXN11 WNK2 XAB2 ZBTB10 ZFP36 ZNF446 ZSCAN18
